# tRNA 5'-leader removal

Organism: Mus musculus
Source: Gene Ontology annotations
Aspect: biological process
Evidence codes: IBA biological aspect of ancestor; IEA electronic annotation; ISO sequence orthology; ISS sequence or structural similarity

Generation of the mature 5'-end of the tRNA, usually via an endonucleolytic cleavage by RNase P.

Genes annotated directly (9):
- Prorp (protein only RNase P catalytic subunit): involved in, IBA
- Rpp40 (ribonuclease P 40 subunit): acts upstream of or within, ISO PMID:9630247 | involved in, IEA; ISS; IBA; ISO
- Rpp14 (ribonuclease P 14 subunit): involved in, IEA; ISS; IBA; ISO
- Pop4 (processing of precursor 4, ribonuclease P/MRP family, (S. cerevisiae)): involved in, IEA; ISS; ISO
- Pop5 (processing of precursor 5, ribonuclease P/MRP family (S. cerevisiae)): involved in, IEA; ISS; IBA; ISO
- Rpp25 (ribonuclease P/MRP 25 subunit): involved in, ISS; IBA; IEA; ISO
- Pop7 (processing of precursor 7, ribonuclease P family, (S. cerevisiae)): involved in, IEA; ISS; ISO
- Rpp38 (ribonuclease P/MRP 38 subunit): involved in, IEA; ISS; IBA; ISO
- Rpp25l (ribonuclease P/MRP 25 subunit-like): involved in, IBA

Genes annotated directly: involved in, IEA; ISO (4):
Pop1 Rpp21 Rpp30 Ssb

Identifier: GO:0001682
Synonyms: tRNA 5' leader removal
Parent terms: is a tRNA 5'-end processing
